Organism: Homo sapiens
Source: Rat Genome Database Pathway Ontology annotations
Evidence codes: EXP inferred from experiment

Genes annotated directly: EXP from SMPDB (9):
CTNS, CTH, GOT1, GCLC, LDHAL6A, MPST, CDO1, CARS1, GCLM

Pathway: ocular nonnephropathic cystinosis pathway
A variant of the classic nephropathic cystinosis type.
Identifier: PW:0002218
Synonyms: ocular non-nephropathic cystinosis pathway
Parent terms: is a cystinosis pathway
